# SNU5

Organism: Homo sapiens
Source: Harmonizome dataset CCLE Cell Line Gene Expression Profiles
Set type: cell line
Association: gene-cell line associations by differential expression of gene across cell lines
Measurement: gene expression by microarray

High expression (445):
NGEF, LOC100505918, CIDEC, NR5A2, LGALS2, SLC25A26, PRELID2, MYO15B, MSI2, MLX, C4BPB, ATP5MF, POLR2J, TAAR3P, DUS1L, DUS4L, CDHR2, COL28A1, GUCA2B, GTPBP10, CEACAM8, TMEM151A, DNAH12, GUCA2A, CDK8,
TMC7, SLC15A1, BCO2, FIS1, PEX1, RBM48, ING3, VPS50, CACNG5, SGK2, AGPAT2, CLCN2, P2RY2, TAAR2, ANAPC10, KRT20, GATAD1, RETSAT, MET, BRI3, CREB3L3, PSMC2, MYO1H, TMEM207, SRI,
HNF4G, UMODL1-AS1, OR2S2, CLIP2, ABCE1, TUBAL3, CEP126, CYP51A1, KRIT1, ADAM3A, EHD1, CDHR5, RAC1, ASPHD1, SEM1, POP7, COA1, PTPRH, CPSF4, CYP3A5, ARHGAP18, SLC16A5, ESRRA, MTERF1, CFAP69,
HTR1D, BTNL3, ORC5, PAQR9, ANKIB1, ZNHIT1, YES1, GNB2, DPY19L1, CBLL1, P2RX6, PUS7, KLHL11, SETD7, ARPC1B, CIB1, TYW1, COPS6, DNAAF5, TBC1D32, DPH6, NDUFC1, GGACT, TREH, HOXB8,
MGAT4B, PCYT1A, NMUR2, DNAJC2, LMTK2, ANXA13, XRCC4, PHETA1, METTL23, STN1, TECTB, CST13P, NOAZFP, NR0B2, LUZP4, TCF7L2, STEAP1, HSD3B7, VNN1, MRPL32, TM4SF18, FOXB1, PNPLA1, PRDM9, ST7-AS1,
GPR31, LSM6, GCNT3, PPP1R1B, BUD31, TEX55, GCOM1, OMP, F9, HUS1, AKAP9, ERLN, MIA2, BET1, LRWD1, URGCP, CFDP1, KRT3, SLC37A1, DHRS11, LMO4, POU1F1, ARHGAP10, SYPL1, SLC25A13,
OR5V1, IGFBP1, USP38, GIT1, FAM151A, REG1B, TRIM15, DKFZp451B082, STEAP2, TMEM184C, GLYCTK, STAMBPL1, TMEM176B, PPP2CB, HKDC1, ALKBH4, CALB2, SLMAP, MAP3K13, RPE65, LOC93432, MYRF, DCST1, PNPO, EGFLAM-AS2,
ERICH4, TRAV12-2, ARMC7, C8G, TEX26, BCL7B, ADAP1, LRRC66, TMT1B, ARPC1A, DLD, NOS3, SBNO2, PPP1R35, TMEM176A, RALB, H2AP, ABCG2, BCAR1, ZNF655, DDX56, ARL14, KCNJ13, SBSPON, SMURF1,
BAIAP2L1, ANKMY2, TMC5, CLMP, OTUD4, SLC7A9, GHSR, AKAP1, HOXD12, GRIN2D, GPR32, TNFRSF11A, GSC2, UNC93B1, TACO1, CAPZA2, ARMC10, RSPH1, KCNQ3, LRTOMT, FASTKD4, SSUH2, ZNF787, IFNA16, IL22,
USP12, PRELID1, SLC26A3, TMEM86B, PCDHA2, PDE12, LOC643923, ABCD1, VN1R5, CYSTM1, ANKRD40CL, BRS3, MRPS17, ZNF674, SERPINB9, SFR1, BTNL8, SYTL5, RAD18, RMND5B, INPP1, TSPYL6, AP1S1, TRIM47, ZSCAN21,
TMCO5A, PBX4, KITLG, OR5P3, LINC00330, NOX4, EIF3B, RELL1, SLC51B, SLC39A4, IQCE, TECPR1, NEBL, TES, ENKUR, TLDC2, MCM7, CSNK1A1P1, REC8, AQP11, CISD3, FREY1, TTC1, ARHGAP26, ITGB4,
GRIN2B, C4orf17, UTS2R, CD209, SMAD5-AS1, IL15, METTL21EP, LOC100507291, H2BC1, STRIP2, DOK4, PKDCC, IFI35, BATF2, B3GAT3, NHERF4, TERB1, TAS2R40, KIF2B, CPM, TRAF4, ZSCAN25, DNAI1, PLCD3, ZC3H11D,
CD14, AHSP, ANKRD40, PSMG4, PRM1, HNRNPAB, SMPD2, OGDH, TENT5D, KCNC4, KRTAP4-3, HORMAD2, NHLRC2, MYF6, EXOSC4, CCDC47, SLC6A20, ADRA1D, BRAT1, STMN3, LOC100507513, ZDHHC5, CBLN4, PYCR3, PMS2P1,
FAM216B, DMBT1, LIPC, TRPC6, PSME3, PDK4, GRPEL1, SECTM1, XPNPEP1, SERPINA3, ANXA10, LRRC46, MYO19, LOC100506207, IL5RA, PIK3CB, NDUFAB1, MALSU1, LOC100505932, TRAV16, PSMB3, IGLV4-60, NHP2, TULP1, C9orf57,
C7orf25, FBP1, UQCC5, IFRD2, TM4SF4, RBM47, PLAC8, LOC285768, ADAMTS10, MRPS10, POLDIP2, LAMTOR4, TRRAP, OR1A2, IL15RA, GALC, RMDN3, MMP15, DDX41, IRGC, LOC100506526, MAS1, PRSS58, LINC00525, YWHAG,
PECR, NTSR1, PARD6B, FEZ2, SIGIRR, ZFAND2B, CD55, FEZF2, GPR22, NMD3, NR1I2, ZFYVE27, CDR1, SETD9, SFXN1, IL18, C8orf33, LRRC1, RNF126, DPPA4, ASB4, SLC28A2, CLTB, MOGAT3, CPLANE2,
YRDC, MIOS, TRIM56, ZNF394, ZNF154, ZNF488, MRPL12, ARL6IP5, C12orf43, AIMP1, PLEKHA1, C1GALT1, NUDCD2, SLC25A37, PRSS36, C1QTNF1, TRIM48, MYO7B, RECQL5, CAGE1, TNFRSF1B, MRPS23, VAMP5, CYB5B, ANXA4,
TMEM168, SLC25A22, TMEM248, CLRN3, FAM221B, MTUS1, PRKAR1B, CMC2, NOC4L, RPP25, CLDN12, C1QTNF9, COA3, ARHGAP5-AS1, MMP27, PLAC4, TACR3, DBF4, LINC00427, PRMT9

Low expression (181):
PIGV, ZDHHC18, ADORA2A, MORN3, ARID1A, PGBD2, SYF2, CCDC198, IER5, LINC00474, SGSM2, SPTSSB, CFAP95, PIK3CG, IGFL1, UBQLNL, SNHG28, BASP1-AS1, PTPRT, OR2C3, AGR3, ZSWIM3, AGO3, SLC26A9, H2AC15,
TULP4, MAT1A, JAKMIP2, ZNF740, PIK3R6, PAQR6, KCND1, FOXN3, BTG1, ZNF300P1, TMCC1, KIZ, GNPTAB, LINC01549, LINC00290, PDE6G, TSPAN16, PSMD10, GNPDA2, CFAP65, CCR6, GARIN6, CCDC91, ZCCHC17, CCL8,
TOPORS, LIN52, LINC02907, ZFY-AS1, LINC02078, MORF4L2, ALKBH6, CCDC110, LOC100505564, CCDC116, SPIN1, DISP1, FAM120B, TULP2, AQP6, PAPSS1, HOOK2, NPFFR2, HOMEZ, DDX6, ZNF503, CNTROB, GTF2H5, GABARAP, MARCHF9,
SON, MPPED1, ALK, PRKAB2, DBIL5P, ARID1B, ZNF583, ODAD1, TRIM62, H2BW2, TTC3, KRTAP4-2, ZBBX, MAPK3, TM7SF3, USP48, GHRH, F2, ZMYM4, ELAPOR1, VSTM1, SNCB, ALDH1L1, SFTPD, BNIP3L,
SLC25A29, CBLB, AP4S1, SCAF8, S100PBP, LINC01554, PIGN, TMCC2, STXBP5, DOP1B, C12orf57, ECM1, AGO1, SHKBP1, WDR70, ZNF638, LHB, KCNAB3, ADGRB2, LOC286437, HP1BP3, EBI3, A1BG-AS1, AGER, WDTC1,
MIS12, GNB5, NRG3, RPA1, KCNJ11, JARID2, MBD5, GGT6, CHRNB1, FUT8, LOC285847, TMEM39B, SPTA1, TBC1D23, WDR38, TAB2, KRT85, PIAS3, LOC100507562, TFF3, DIP2A, HSF2BP, TSPYL3, CAMKK1, PRPF8,
EPOR, CPA4, ZMAT4, ERICH6, SLC27A1, SYT14, LINC02145, KCTD10, PLRG1, ANKFY1, NR4A1, BNIP2, ZNF420, SLC9A7, MTNR1B, MUL1, TNFSF12, DZIP1L, PHLDB3, ADD2, KRT76, ALX4, BRD10, CNOT2, TMEM50A,
PLCXD2, ADAM20, DVL2, MRPS15, GLDN, MBOAT2
